# Glucose Transporter Defect (SGLT2)

Organism: Mus musculus
Source: SMPDB, Enrichment Map gene sets
Note: members projected from human orthologs

Genes (27):
Atp1a1 Atp1a2 Atp1a3 Atp1b1 Atp1b2 Atp1b3 Clcnkb Nr3c2 Scnn1a Scnn1b Scnn1g Slc12a1 Slc12a3 Slc12a6 Slc14a2 Slc1a1 Slc22a2 Slc22a6 Slc38a4 Slc3a1 Slc3a2 Slc6a20a Slc7a5 Slc7a6 Slc7a7
Slc7a8 Slc7a9

Identifier: SMP0000184
